Cell type: Myocytes, Lung
Species: Homo sapiens
Database: singleCellBase
Papers: Single Cell Transcriptomic Analysis Identifies a Unique Pulmonary Lymphangioleiomyomatosis Cell
Tissue: Lung

Markers, PMID 32603599 (3):
MYH11 MYL9 PDLIM3
